Gene list: SYSTEMIC MASTOCYTOSIS
Species: Homo sapiens
Database: Enrichr library GWAS Catalog 2025
Set type: genes mapped to variants associated with a trait
Resource: https://www.ebi.ac.uk/gwas

Genes (12):
- MOCS1 (molybdenum cofactor synthesis 1)
- ABCA1 (ATP binding cassette subfamily A member 1)
- PRPF31 (pre-mRNA processing factor 31)
- EYS (EGF-like photoreceptor maintenance factor)
- MEGF6 (multiple EGF like domains 6)
- NAV3 (neuron navigator 3)
- OR51Q1 (olfactory receptor family 51 subfamily Q member 1)
- SPMIP2 (sperm microtubule inner protein 2)
- MSH5 (mutS homolog 5)
- CDSN (corneodesmosin)
- ABCA2 (ATP binding cassette subfamily A member 2)
- CACNA1E (calcium voltage-gated channel subunit alpha1 E)
